Organism: Homo sapiens
Source: Enrichr library Rare Diseases AutoRIF ARCHS4 Predictions
Set type: genes associated with a disease
Resource: https://amp.pharm.mssm.edu/geneshot/

Genes (200):
CD276, INTS1, ACTN1, DVL3, GNB2, TBC1D9B, NELFB, NFE2L1, PRKCSH, AKT1, ATXN7L3, NIBAN2, MXRA8, KDELR1, CD81, CNOT12, ERF, TNPO2, POFUT2, GNA11, NDST1, TRAF7, PIP5K1C, RAI1, ATRN,
SEC61A1, SLC39A7, TIMP2, NBL1, SELENON, NID1, MTSS2, SHC1, MEGF8, FAM168B, ANKRD52, LZTS2, EXOC7, MMP14, GAS6, PKD1, LOXL1, EPN1, GIPC1, BAG6, SYDE1, DCHS1, SLC12A4, SH3BP4, PLOD3,
ARFGAP1, SLC38A10, PLXNB2, DCTN1, SH3PXD2A, SNX33, GALNT2, HDLBP, PRRC2A, GRINA, TMEM259, TAOK2, LSS, ADGRA2, GANAB, ACAP3, SBF1, ATN1, CDK16, GNB1, RANGAP1, APP, AP1S1, RP11-958N24.1, CHPF2,
FSCN1, SORBS3, GNL1, EHD2, ZNF358, ZDHHC8, FKBP10, ZC3H7B, CLPTM1, PRR12, STRN4, MRC2, BCAR1, MGAT4B, FBXL19, SDF4, PTK7, KLC2, HS6ST1, NOMO1, PTPA, CHPF, ACTN4, CDC42EP1, GDI1,
CARM1, SKI, MAP4, CLSTN3, LRP1, RUSC2, CD248, AFAP1, MLLT1, PLXNA1, UBA1, CTIF, CENPB, GPC1, ARHGAP35, LRP5, SEPTIN9, MINK1, CAPNS1, CSNK1E, USP5, TNS2, PLEKHA6, ABL1, IGFBP4,
ARHGEF17, LMF2, MYO1C, AP3D1, PRRC2B, AKT1S1, B4GALT2, DBN1, RCN3, P4HB, SERPINH1, NUCB1, TSPAN9, GSK3A, RRBP1, MAP7D1, RHBDF1, DAB2IP, CYTH3, CLIP2, BTBD2, EFEMP2, MOGS, VASN, SLC4A2,
SREBF2, SCARF2, CYB5R3, MPRIP, PTMS, SCAF1, PTPRS, C1R, RUSF1, SLC39A13, VAV2, VAT1, PDGFRB, MAN1B1, CD151, SPTAN1, OAF, EMILIN1, TMEM184B, PCOLCE, TBX2, DAPK3, CEP170B, CYGB, TTYH3,
DKK3, NCOR2, PLCG1, COL18A1, PIK3R2, GPSM1, SURF4, LMNA, CDC42BPB, RAB11FIP5, PLOD1, LAMB2, KIRREL1, LRP3, NLGN2, PPP1R12C, TMEM63B, TBC1D16, SCRIB, INF2, AGAP3, COL16A1, PTPN23, BOK, YKT6

Set: Aganglionosis total intestinal
